Organism: Homo sapiens
Source: Enrichr library Rare Diseases GeneRIF Gene Lists
Set type: genes associated with a disease
Resource: https://www.ncbi.nlm.nih.gov/gene/about-generif

Genes (20):
- ADAM17 (ADAM metallopeptidase domain 17)
- ATP7B (ATPase copper transporting beta)
- ATP8B1 (ATPase phospholipid transporting 8B1)
- BMP2 (bone morphogenetic protein 2)
- CD46 (CD46 molecule)
- CHRNB2 (cholinergic receptor nicotinic beta 2 subunit)
- DLL1 (delta like canonical Notch ligand 1)
- DLL4 (delta like canonical Notch ligand 4)
- ENPP2 (ectonucleotide pyrophosphatase/phosphodiesterase 2)
- HEY2 (hes related family bHLH transcription factor with YRPW motif 2)
- HGF (hepatocyte growth factor)
- JAG1 (jagged canonical Notch ligand 1)
- KRT7 (keratin 7)
- MME (membrane metalloendopeptidase)
- MUC1 (mucin 1, cell surface associated)
- NKX2-5 (NK2 homeobox 5)
- NOTCH2 (notch receptor 2)
- NOTCH3 (notch receptor 3)
- NOTCH4 (notch receptor 4)
- TBX1 (T-box transcription factor 1)

Gene list: Alagille syndrome
